fatty acid activation
Homo sapiens, Harmonizome dataset HumanCyc Pathways

Link: http://humancyc.org/HUMAN/NEW-IMAGE?type=PATHWAY&object=PWY-5143
Set type: pathway
Association: protein-pathway associations from curated pathways
Measurement: association by literature curation

Genes (8):
- ACSL1 (acyl-CoA synthetase long chain family member 1)
- ACSBG2 (acyl-CoA synthetase bubblegum family member 2)
- ACSBG1 (acyl-CoA synthetase bubblegum family member 1)
- ACSL3 (acyl-CoA synthetase long chain family member 3)
- ACSL5 (acyl-CoA synthetase long chain family member 5)
- ACSL4 (acyl-CoA synthetase long chain family member 4)
- SLC27A2 (solute carrier family 27 member 2)
- ACSL6 (acyl-CoA synthetase long chain family member 6)
